# DEXRAZOXANE

Organism: Homo sapiens
Source: DGIdb

Targets (5):
- CP (ceruloplasmin): NCI
- DPYS (dihydropyrimidinase): NCI
- MAPK8 (mitogen-activated protein kinase 8): NCI
- TOP2A (DNA topoisomerase II alpha): inhibitor; ChEMBL, NCI, TTD
- TOP2B (DNA topoisomerase II beta): inhibitor; ChEMBL, TTD
